GO term: negative regulation of endodermal cell differentiation
Species: Mus musculus
Database: Gene Ontology annotations
Description: Any process that stops, prevents or reduces the frequency, rate or extent of endodermal cell differentiation.
Identifier: GO:1903225
Synonyms: down regulation of endoderm cell differentiation; down regulation of endodermal cell differentiation; down-regulation of endoderm cell differentiation; down-regulation of endodermal cell differentiation; downregulation of endoderm cell differentiation; downregulation of endodermal cell differentiation
Parent terms: is a negative regulation of cell differentiation; is a regulation of endodermal cell differentiation
Regulates: negatively regulates endodermal cell differentiation
Child terms with annotated genes: negative regulation of endodermal cell fate specification (2)
Aspect: biological process
Evidence codes: IEA electronic annotation; ISO sequence orthology

Genes annotated directly (2):
- Col5a2 (collagen, type V, alpha 2): involved in, IEA; ISO
- Col5a1 (collagen, type V, alpha 1): involved in, IEA; ISO

Further genes annotated to more specific terms (2):
Mesp1, Nanog
